# negative regulation of growth hormone secretion

Organism: Rattus norvegicus
Source: Gene Ontology annotations
Aspect: biological process
Evidence codes: IDA direct assay; IMP mutant phenotype; ISO sequence orthology

Any process that decreases or stops the frequency, rate or extent of the regulated release of growth hormone from a cell.

Genes annotated directly (7):
- Ptpn11 (protein tyrosine phosphatase, non-receptor type 11): acts upstream of or within, ISO
- Kalrn (kalirin, RhoGEF kinase): acts upstream of or within, ISO
- Sirt1 (sirtuin 1): involved in, IMP PMID:23292070
- Sstr2 (somatostatin receptor 2): involved in, ISO
- Madd (MAP-kinase activating death domain): involved in, IDA PMID:16473592
- Sstr1 (somatostatin receptor 1): involved in, ISO
- Sstr3 (somatostatin receptor 3): involved in, ISO

Identifier: GO:0060125
Parent terms: is a regulation of growth hormone secretion; is a negative regulation of peptide hormone secretion
Regulates: negatively regulates growth hormone secretion
